GO term: negative regulation of aggrephagy
Species: Gallus gallus
Database: Gene Ontology annotations
Description: Any process that stops, prevents or reduces the frequency, rate or extent of aggrephagy.
Identifier: GO:1905336
Synonyms: down regulation of aggrephagy; down-regulation of aggrephagy; downregulation of aggrephagy
Parent terms: is a negative regulation of macroautophagy; is a regulation of aggrephagy
Regulates: negatively regulates aggrephagy
Aspect: biological process
Evidence codes: IEA electronic annotation

Genes annotated directly (1):
- LYPLA1 (lysophospholipase 1): involved in, IEA
